Disease: Polyomavirus Infections
Species: Homo sapiens
Database: DisGeNET, all sources
UMLS: C0949804
Class: Disease or Syndrome

Score 0.3 or more (7):
HGF IFNA2 IL15 IL18 CCL4 CCL11 GPR179

Score below 0.1, mostly text-mined (8):
ATM, CDKN2A, RASSF1, RAB18, HPGDS, SLCO6A1, GSTK1, H3P10
